GO term: nonassociative learning
Species: Bos taurus
Database: Gene Ontology annotations
Description: A simple form of learning whereby the repeated presence of a stimulus leads to a change in the probability or strength of the response to that stimulus. There is no association of one type of stimulus with another, rather it is a generalized response to the environment.
Identifier: GO:0046958
Synonyms: unconditional response
Parent terms: is a learning
Child terms with annotated genes: habituation (1)
Aspect: biological process
Evidence codes: IEA electronic annotation

Genes annotated directly (1):
- MAPK8IP2 (mitogen-activated protein kinase 8 interacting protein 2): involved in, IEA

Further genes annotated to more specific terms (1):
- SHANK1 (SH3 and multiple ankyrin repeat domains 1)
